Organism: Mus musculus
Source: CellMarker 2.0
Tissue: Blood vessel
Condition: Glioblastoma

Marker genes (1):
- Ccl12 (C-C motif chemokine ligand 12): experiment (PMID 33367832)

Cell type: Microglial cell, Blood vessel, Glioblastoma
Cell Ontology: CL:0000129
Papers: Identification of diverse tumor endothelial cell populations in malignant glioma. Neuro-oncology 2020 (PMID 33367832)
